Organism: Homo sapiens
Source: Harmonizome dataset Pathway Commons Protein-Protein Interactions
Set type: interacting protein
Association: protein-protein associations from low-throughput or high-throughput protein-protein interaction data
Measurement: association by data aggregation

Genes (8):
UBC, SMAD1, SMAD4, APP, TGFBR1, SMAD2, SMAD3, BMPR1B

Gene list: RAB38
RAB38, member RAS oncogene family.  (NCBI Entrez Gene Database, 23682)
Link: http://www.ncbi.nlm.nih.gov/gene/23682
